Organism: Mus musculus
Source: Alliance of Genome Resources curated wild-type expression
Aspect: anatomical structure

Genes expressed here (28):
- 2310076G05Rik (RIKEN cDNA 2310076G05 gene): (TS21, RNA in situ) PMID:20510229
- Aicda (activation-induced cytidine deaminase): (TS22, RNA in situ) PMID:23920106
- Aldh1a2 (aldehyde dehydrogenase family 1, subfamily A2): (TS21, RNA in situ)
- Apobec3 (apolipoprotein B mRNA editing enzyme, catalytic polypeptide 3): (TS22, RNA in situ) PMID:23920106
- Axin2 (axin 2): (TS22, RNA in situ)
- Bmp4 (bone morphogenetic protein 4): (TS21, RNA in situ)
- Chd2 (chromodomain helicase DNA binding protein 2): (TS22, RNA in situ) PMID:23920106
- Dnmt1 (DNA methyltransferase 1): (TS22, RNA in situ) PMID:23920106; (TS22, RNA in situ)
- Dnmt3a (DNA methyltransferase 3A): (TS22, RNA in situ) PMID:23920106; (TS22, RNA in situ)
- Dnmt3b (DNA methyltransferase 3B): (TS22, RNA in situ); (TS22, RNA in situ) PMID:23920106
- Gfra1 (glial cell line derived neurotrophic factor family receptor alpha 1): (TS21, RNA in situ)
- Hoxa13 (homeobox A13): (TS21, RNA in situ)
- Hoxd12 (homeobox D12): (TS21, RNA in situ)
- Kdm1a (lysine (K)-specific demethylase 1A): (TS22, RNA in situ)
- Lef1 (lymphoid enhancer binding factor 1): (TS21, RNA in situ)
- Mlh1 (mutL homolog 1): (TS22, RNA in situ) PMID:23920106
- Peg3 (paternally expressed 3): (TS21, RNA in situ)
- Pms2 (PMS1 homolog2, mismatch repair system component): (TS22, RNA in situ) PMID:23920106
- Ptch1 (patched 1): (TS21, RNA in situ)
- Rarb (retinoic acid receptor, beta): (TS21, RNA in situ)
- Sfrp1 (secreted frizzled-related protein 1): (TS22, RNA in situ)
- Srd5a2 (steroid 5 alpha-reductase 2): (TS22, RNA in situ)
- Tbx5 (T-box 5): (TS21, RNA in situ)
- Tet1 (tet methylcytosine dioxygenase 1): (TS22, RNA in situ) PMID:23920106
- Tet2 (tet methylcytosine dioxygenase 2): (TS22, RNA in situ) PMID:23920106
- Wif1 (Wnt inhibitory factor 1): (TS22, RNA in situ)
- Wnt5a (WNT family member 5A): (TS21, RNA in situ)
- Zim1 (zinc finger, imprinted 1): (TS21, RNA in situ)

Further genes annotated to more specific terms (1):
- Meis1 (Meis homeobox 1)

Structure: mesenchymal layer of pelvic urethra
Identifier: EMAPA:30907
Synonyms: mesenchyme of pelvic urethra
Parent terms: is a urinary system mesenchyme; part of pelvic urethra
Child terms with annotated genes: mesenchymal layer of ventral pelvic urethra (9); mesenchymal layer of dorsal pelvic urethra (8)
